monoatomic ion transmembrane transporter activity
Macaca mulatta, Gene Ontology annotations

Enables the transfer of an ion from one side of a membrane to the other.

Identifier: GO:0015075
Synonyms: ion transporter activity
Parent terms: is a transmembrane transporter activity
Child terms with annotated genes: monoatomic ion channel activity (418); monoatomic cation transmembrane transporter activity (599); monoatomic anion transmembrane transporter activity (133); active monoatomic ion transmembrane transporter activity (91)
Aspect: molecular function
Further genes annotated only to more specific terms: 701
Evidence codes: IEA electronic annotation

Genes annotated directly: enables, IEA (9):
- GJA1 (gap junction protein alpha 1)
- SFXN1 (sideroflexin 1)
- SFXN2 (sideroflexin 2)
- SFXN3 (sideroflexin 3)
- SFXN4 (sideroflexin 4)
- SFXN5 (sideroflexin 5)
- SLC5A5 (solute carrier family 5 member 5)
- SLC5A6 (solute carrier family 5 member 6)
- WBP1L (WW domain binding protein 1 like)
